Organism: Homo sapiens
Source: CellMarker 2.0
Tissue: Uterus
Condition: Cervical cancer

Marker genes (5):
- BSG (basigin (Ok blood group)): reported as CD147; review (PMID 33193391)
- CD19 (CD19 molecule): review (PMID 33193391)
- CD1D (CD1d molecule): review (PMID 33193391)
- CD38 (CD38 molecule): review (PMID 33193391)
- CD40LG (CD40 ligand): review (PMID 33193391)

Cell type: GrB+ Regulatory B cell, Uterus, Cervical cancer
Papers: Phenotypes, Functions, and Clinical Relevance of Regulatory B Cells in Cancer. Frontiers in immunology 2020 (PMID 33193391)
